Platyspondyly
Homo sapiens, Human Phenotype Ontology gene annotations

A flattened vertebral body shape with reduced distance between the vertebral endplates.

Identifier: HP:0000926
Synonyms: Flat vertebral bodies; Flattened vertebrae; Flattened vertebral bodies
Parent terms: is a Abnormal vertebral body morphology
Child terms with annotated genes: Biconcave flattened vertebrae (2); Cervical platyspondyly (4); Severe platyspondyly (8); Thoracic platyspondyly (6); Supernumerary vertebral ossification centers (2); Lumbar platyspondyly (1); Squared-off platyspondyly (1)

Genes with this phenotype in their diseases (121):
- COL2A1 (collagen type II alpha 1 chain): spondyloperipheral dysplasia (OMIM:271700); spondyloepiphyseal dysplasia Stanescu type (OMIM:616583, 3/3); Stickler syndrome type 1 (ORPHA:90653, frequent); 15 more
- BNIP1 (BCL2 interacting protein 1): spondyloepiphyseal dysplasia, Holling type (OMIM:621345, 2/2)
- FGFR1 (fibroblast growth factor receptor 1): osteoglophonic dysplasia (OMIM:166250)
- SLC39A13 (solute carrier family 39 member 13): SLC39A13-related spondylodysplastic Ehlers-Danlos syndrome (ORPHA:157965, frequent); Ehlers-Danlos syndrome, spondylodysplastic type, 3 (OMIM:612350)
- LBR (lamin B receptor): Greenberg dysplasia (OMIM:215140, 17/17); regressive spondylometaphyseal dysplasia (OMIM:618019, 2/2); Greenberg dysplasia (ORPHA:1426, very frequent)
- SERPINH1 (serpin family H member 1): osteogenesis imperfecta type 10 (OMIM:613848, 1/1)
- MBTPS2 (membrane bound transcription factor peptidase, site 2): Ichthyosis follicularis-alopecia-photophobia syndrome (ORPHA:2273, occasional)
- P3H1 (prolyl 3-hydroxylase 1): osteogenesis imperfecta type 8 (OMIM:610915)
- GLB1 (galactosidase beta 1): GM1 gangliosidosis type 2 (OMIM:230600); mucopolysaccharidosis type 4B (OMIM:253010, 2/9); GM1 gangliosidosis type 3 (OMIM:230650, 1/1); 1 more
- SLC25A24 (solute carrier family 25 member 24): Fontaine progeroid syndrome (OMIM:612289)
- COL10A1 (collagen type X alpha 1 chain): Metaphyseal chondrodysplasia, Schmid type (ORPHA:174, occasional)
- RSPRY1 (ring finger and SPRY domain containing 1): progressive spondyloepimetaphyseal dysplasia-short stature-short fourth metatarsals-intellectual disability syndrome (OMIM:616723, 5/5); Progressive spondyloepimetaphyseal dysplasia-short stature-short fourth metatarsals-intellectual disability syndrome (ORPHA:457395, very frequent)
- B3GALT6 (beta-1,3-galactosyltransferase 6): spondyloepimetaphyseal dysplasia with joint laxity, type 1, with or without fractures (OMIM:271640, 7/7); B3GALT6-related spondylodysplastic Ehlers-Danlos syndrome (ORPHA:536467, occasional); Ehlers-Danlos syndrome, spondylodysplastic type, 2 (OMIM:615349, 4/4)
- SPARC (secreted protein acidic and cysteine rich): osteogenesis imperfecta type 17 (OMIM:616507, 1/2)
- TRIP11 (thyroid hormone receptor interactor 11): Odontochondrodysplasia 1 (OMIM:184260); Odontochondrodysplasia (ORPHA:166272, very frequent)
- TNFRSF11A (TNF receptor superfamily member 11a): Dysosteosclerosis (ORPHA:1782, very frequent)
- COL9A1 (collagen type IX alpha 1 chain): Autosomal recessive Stickler syndrome (ORPHA:250984, occasional); Stickler syndrome, type 4 (OMIM:614134, 1/4)
- PAPSS2 (3'-phosphoadenosine 5'-phosphosulfate synthase 2): spondyloepimetaphyseal dysplasia, PAPSS2 type (OMIM:612847)
- XYLT1 (xylosyltransferase 1): Desbuquois dysplasia 2 (OMIM:615777, 1/7)
- FN1 (fibronectin 1): Spondylometaphyseal dysplasia, 'corner fracture' type (ORPHA:93315, occasional)
- LAMA5 (laminin subunit alpha 5): bent bone dysplasia syndrome 2 (OMIM:620076, 3/3)
- GORAB (golgin, RAB6 interacting): geroderma osteodysplasticum (OMIM:231070); Geroderma osteodysplastica (ORPHA:2078, occasional)
- LRP5 (LDL receptor related protein 5): osteoporosis-pseudoglioma syndrome (OMIM:259770, 4/4)
- TRPV4 (transient receptor potential cation channel subfamily V member 4): autosomal dominant brachyolmia (OMIM:113500, 10/10); spondylometaphyseal dysplasia, Kozlowski type (OMIM:184252, 5/5); Spondylometaphyseal dysplasia, Kozlowski type (ORPHA:93314, very frequent); 3 more
- SGMS2 (sphingomyelin synthase 2): calvarial doughnut lesions-bone fragility syndrome (OMIM:126550, very rare)
- RNU4ATAC (RNA, U4atac small nuclear): Lowry-Wood syndrome (ORPHA:1824, occasional); microcephalic osteodysplastic primordial dwarfism type I (OMIM:210710)
- FLNB (filamin B): Atelosteogenesis type I (ORPHA:1190, occasional)
- DDRGK1 (DDRGK domain containing 1): spondyloepimetaphyseal dysplasia, Shohat type (OMIM:602557); Spondyloepimetaphyseal dysplasia, Shohat type (ORPHA:93352, frequent)
- FKBP10 (FKBP prolyl isomerase 10): Bruck syndrome (ORPHA:2771, occasional); Bruck syndrome 1 (OMIM:259450)
- COG4 (component of oligomeric golgi complex 4): microcephalic osteodysplastic dysplasia, Saul-Wilson type (OMIM:618150, 7/13); Microcephalic osteodysplastic dysplasia, Saul-Wilson type (ORPHA:85172, very frequent)
- GPX4 (glutathione peroxidase 4): spondylometaphyseal dysplasia, Sedaghatian type (OMIM:250220); Spondylometaphyseal dysplasia, Sedaghatian type (ORPHA:93317, very frequent)
- CCN2 (cellular communication network factor 2): kyphomelic dysplasia (OMIM:211350); spondyloepimetaphyseal dysplasia, Li-Shao-Li type (OMIM:621099, 7/9)
- IFT43 (intraflagellar transport 43): short-rib thoracic dysplasia 18 with polydactyly (OMIM:617866, 2/2)
- IFITM5 (interferon induced transmembrane protein 5): osteogenesis imperfecta type 5 (OMIM:610967, 1/7)
- ATP7A (ATPase copper transporting alpha): occipital horn syndrome (OMIM:304150); Occipital horn syndrome (ORPHA:198, frequent)
- ACAN (aggrecan): Spondyloepiphyseal dysplasia, Kimberley type (ORPHA:93283, very frequent); spondyloepiphyseal dysplasia, Kimberley type (OMIM:608361); spondyloepimetaphyseal dysplasia, aggrecan type (OMIM:612813)
- CCN6 (cellular communication network factor 6): progressive pseudorheumatoid arthropathy of childhood (OMIM:208230); Progressive pseudorheumatoid dysplasia (ORPHA:1159, very frequent)
- RINT1 (RAD50 interactor 1): infantile liver failure syndrome 3 (OMIM:618641, 1/3)
- COL11A2 (collagen type XI alpha 2 chain): otospondylomegaepiphyseal dysplasia, autosomal dominant (OMIM:184840); fibrochondrogenesis 2 (OMIM:614524, 2/2); otospondylomegaepiphyseal dysplasia, autosomal recessive (OMIM:215150); 1 more
- SLC13A1 (solute carrier family 13 member 1): hyposulfatemia with skeletal dysplasia (OMIM:621654, 1/1)
- FLNA (filamin A): otopalatodigital syndrome type 2 (OMIM:304120)
- ZFX (zinc finger protein X-linked): intellectual developmental disorder, X-linked, syndromic 37 (OMIM:301118, 1/18)
- ALPL (alkaline phosphatase, biomineralization associated): infantile hypophosphatasia (OMIM:241500)
- UFSP2 (UFM1 specific peptidase 2): spondyloepimetaphyseal dysplasia, di rocco type (OMIM:617974)
- IDH1 (isocitrate dehydrogenase (NADP(+)) 1): Metaphyseal chondromatosis with D-2-hydroxyglutaric aciduria (ORPHA:99646, frequent)
- LOXL3 (lysyl oxidase like 3): Autosomal recessive Stickler syndrome (ORPHA:250984, occasional)
- TOMM7 (translocase of outer mitochondrial membrane 7): Garg-Mishra progeroid syndrome (OMIM:620601, 1/1)
- COL11A1 (collagen type XI alpha 1 chain): Marshall syndrome (OMIM:154780, 1/9); fibrochondrogenesis 1 (OMIM:228520)
- CHST3 (carbohydrate sulfotransferase 3): Larsen-like syndrome, B3GAT3 type (OMIM:245600, 1/19)
- WNT1 (Wnt family member 1): osteogenesis imperfecta type 15 (OMIM:615220)
- SLC26A2 (solute carrier family 26 member 2): atelosteogenesis type II (OMIM:256050)
- ABCC9 (ATP binding cassette subfamily C member 9): Cantú syndrome (ORPHA:1517, frequent); hypertrichotic osteochondrodysplasia Cantu type (OMIM:239850)
- ARSK (arylsulfatase family member K): mucopolysaccharidosis, type 10 (OMIM:619698, 4/4)
- NANS (N-acetylneuraminate synthase): spondyloepimetaphyseal dysplasia, Genevieve type (OMIM:610442)
- KCNJ8 (potassium inwardly rectifying channel subfamily J member 8): Cantú syndrome (ORPHA:1517, frequent)
- BMP1 (bone morphogenetic protein 1): osteogenesis imperfecta type 13 (OMIM:614856, 2/2)
- COL1A2 (collagen type I alpha 2 chain): osteogenesis imperfecta type 2 (OMIM:166210)
- GUSB (glucuronidase beta): mucopolysaccharidosis type 7 (OMIM:253220)
- EXOC6B (exocyst complex component 6B): spondyloepimetaphyseal dysplasia with joint laxity, type 3 (OMIM:618395)
- RMRP (RNA component of mitochondrial RNA processing endoribonuclease): anauxetic dysplasia 1 (OMIM:607095, 1/2)
- SLC35D1 (solute carrier family 35 member D1): schneckenbecken dysplasia (OMIM:269250, 1/1)
- PTH1R (parathyroid hormone 1 receptor): Blomstrand lethal chondrodysplasia (ORPHA:50945, very frequent)
- MIA3 (MIA SH3 domain ER export factor 3): odontochondrodysplasia 2 with hearing loss and diabetes (OMIM:619269, 4/4)
- RUNX2 (RUNX family transcription factor 2): metaphyseal dysplasia-maxillary hypoplasia-brachydacty syndrome (OMIM:156510)
- NEK1 (NIMA related kinase 1): short-rib thoracic dysplasia 6 with or without polydactyly (OMIM:263520, very rare)
- MRPS28 (mitochondrial ribosomal protein S28): combined oxidative phosphorylation deficiency 47 (OMIM:618958, 1/1)
- ADA (adenosine deaminase): severe combined immunodeficiency, autosomal recessive, T cell-negative, B cell-negative, NK cell-negative, due to adenosine deaminase deficiency (OMIM:102700)
- PLOD3 (procollagen-lysine,2-oxoglutarate 5-dioxygenase 3): bone fragility with contractures, arterial rupture, and deafness (OMIM:612394, 1/1)
- SFRP4 (secreted frizzled related protein 4): Pyle disease (ORPHA:3005, occasional); Pyle disease (OMIM:265900)
- CFAP410 (cilia and flagella associated protein 410): axial spondylometaphyseal dysplasia (OMIM:602271)
- CREB3L1 (cAMP responsive element binding protein 3 like 1): osteogenesis imperfecta type 16 (OMIM:616229, 3/3)
- HDAC6 (histone deacetylase 6): X-linked dominant chondrodysplasia, Chassaing-Lacombe type (ORPHA:163966, very frequent); X-linked dominant chondrodysplasia, Chassaing-Lacombe type (OMIM:300863)
- BGN (biglycan): X-linked spondyloepimetaphyseal dysplasia (OMIM:300106, 3/3)
- ERI1 (exoribonuclease 1): spondyloepimetaphyseal dysplasia, Guo-Campeau type (OMIM:620663, 1/1)
- RAB33B (RAB33B, member RAS oncogene family): Smith-McCort dysplasia 2 (OMIM:615222, 1/1)
- PLOD2 (procollagen-lysine,2-oxoglutarate 5-dioxygenase 2): Bruck syndrome 2 (OMIM:609220); Bruck syndrome (ORPHA:2771, occasional)
- TCIRG1 (T cell immune regulator 1, ATPase H+ transporting V0 subunit a3): Dysosteosclerosis (ORPHA:1782, very frequent)
- RPL13 (ribosomal protein L13): spondyloepimetaphyseal dysplasia, Isidor-Toutain type (OMIM:618728, 4/4)
- GALNS (galactosamine (N-acetyl)-6-sulfatase): mucopolysaccharidosis type 4A (OMIM:253000)
- COL1A1 (collagen type I alpha 1 chain): osteogenesis imperfecta type 2 (OMIM:166210)
- TAPT1 (transmembrane anterior posterior transformation 1): complex lethal osteochondrodysplasia (OMIM:616897)
- KIF22 (kinesin family member 22): Spondyloepimetaphyseal dysplasia with joint laxity, leptodactylic type (ORPHA:93360, frequent)
- PPIB (peptidylprolyl isomerase B): osteogenesis imperfecta type 9 (OMIM:259440)
- PCYT1A (phosphate cytidylyltransferase 1A, choline): Spondylometaphyseal dysplasia-cone-rod dystrophy syndrome (ORPHA:85167, very frequent); spondylometaphyseal dysplasia-cone-rod dystrophy syndrome (OMIM:608940, 12/12)
- SEC24D (SEC24 homolog D, COPII component): Cole-Carpenter syndrome 2 (OMIM:616294)
- ACP5 (acid phosphatase 5, tartrate resistant): Spondyloenchondrodysplasia with immune dysregulation (OMIM:607944, 28/29); Spondyloenchondrodysplasia (ORPHA:1855, very frequent)
- ADAMTSL2 (ADAMTS like 2): geleophysic dysplasia 1 (OMIM:231050, 5/8)
- OCRL (OCRL inositol polyphosphate-5-phosphatase): oculocerebrorenal syndrome (OMIM:309000); Oculocerebrorenal syndrome of Lowe (ORPHA:534, occasional)
- PRKG2 (protein kinase cGMP-dependent 2): spondylometaphyseal dysplasia, pagnamenta type (OMIM:619638, 3/3); acromesomelic dysplasia 4 (OMIM:619636, 3/3)
- AIFM1 (apoptosis inducing factor mitochondria associated 1): spondyloepimetaphyseal dysplasia, Bieganski type (OMIM:300232)
- CANT1 (calcium activated nucleotidase 1): Desbuquois dysplasia 1 (OMIM:251450); multiple epiphyseal dysplasia 7 (OMIM:617719, 2/2)
- FGFR3 (fibroblast growth factor receptor 3): Thanatophoric dysplasia type 2 (ORPHA:93274, very frequent); Thanatophoric dysplasia type 1 (ORPHA:1860, very frequent); severe achondroplasia-developmental delay-acanthosis nigricans syndrome (OMIM:616482); 2 more
- B3GAT3 (beta-1,3-glucuronyltransferase 3): Larsen-like syndrome, B3GAT3 type (OMIM:245600, 1/19)
- PMM2 (phosphomannomutase 2): PMM2-CDG (ORPHA:79318, very rare)
- SLC29A3 (solute carrier family 29 member 3): Dysosteosclerosis (ORPHA:1782, very frequent)
- DDR2 (discoidin domain receptor tyrosine kinase 2): spondyloepimetaphyseal dysplasia-short limb-abnormal calcification syndrome (OMIM:271665, 22/22)
- XYLT2 (xylosyltransferase 2): Spondylo-ocular syndrome (ORPHA:85194, very frequent); spondylo-ocular syndrome (OMIM:605822, 2/2)
- EIF2AK3 (eukaryotic translation initiation factor 2 alpha kinase 3): Wolcott-Rallison syndrome (OMIM:226980)
- HSPG2 (heparan sulfate proteoglycan 2): Schwartz-Jampel syndrome type 1 (OMIM:255800, 2/9); Schwartz-Jampel syndrome (ORPHA:800, frequent)
- TRAPPC2 (trafficking protein particle complex subunit 2): Spondyloepiphyseal dysplasia tarda (ORPHA:93284, very frequent); spondyloepiphyseal dysplasia tarda, X-linked (OMIM:313400, 2/2)
- KDELR2 (KDEL endoplasmic reticulum protein retention receptor 2): osteogenesis imperfecta, type 21 (OMIM:619131, 1/6)
- TMEM53 (transmembrane protein 53): craniotubular dysplasia, Ikegawa type (OMIM:619727, 5/5)
- SMAD4 (SMAD family member 4): Myhre syndrome (OMIM:139210, 10/17); Myhre syndrome (ORPHA:2588, very frequent)
- DNA2 (DNA replication helicase/nuclease 2): Rothmund-Thomson syndrome type 4 (OMIM:620819, 2/2)
- COL9A2 (collagen type IX alpha 2 chain): Autosomal recessive Stickler syndrome (ORPHA:250984, occasional)
- TONSL (tonsoku like, DNA repair protein): SPONASTRIME dysplasia (ORPHA:93357, very frequent); spondyloepimetaphyseal dysplasia, sponastrime type (OMIM:271510, 8/9)
- GNPNAT1 (glucosamine-phosphate N-acetyltransferase 1): rhizomelic dysplasia, Ain-Naz type (OMIM:619598, 2/2)
- MMP13 (matrix metallopeptidase 13): spondyloepimetaphyseal dysplasia, Missouri type (OMIM:602111)
- SMARCAL1 (SNF2 related chromatin remodeling annealing helicase 1): Schimke immuno-osseous dysplasia (ORPHA:1830, frequent); Schimke immuno-osseous dysplasia (OMIM:242900)
- EXTL3 (exostosin like glycosyltransferase 3): immunoskeletal dysplasia with neurodevelopmental abnormalities (OMIM:617425, 11/11)
- DYM (dymeclin): Dyggve-Melchior-Clausen disease (ORPHA:239, frequent); Smith-McCort dysplasia 1 (OMIM:607326, 1/1); Dyggve-Melchior-Clausen disease (OMIM:223800, 12/12)
- CSF1R (colony stimulating factor 1 receptor): brain abnormalities, neurodegeneration, and dysosteosclerosis (OMIM:618476, 4/4)
- LTBP3 (latent transforming growth factor beta binding protein 3): brachyolmia-amelogenesis imperfecta syndrome (OMIM:601216)
- AGA (aspartylglucosaminidase): aspartylglucosaminuria (OMIM:208400)
- COMP (cartilage oligomeric matrix protein): pseudoachondroplasia (OMIM:177170, 5/6); Pseudoachondroplasia (ORPHA:750, frequent)
- MAN2B1 (mannosidase alpha class 2B member 1): Alpha-mannosidosis, infantile form (ORPHA:309282, occasional)
- RMP64 (ribonuclease MRP subunit p64): anauxetic dysplasia 3 (OMIM:618853, 4/5)
- COL9A3 (collagen type IX alpha 3 chain): Autosomal recessive Stickler syndrome (ORPHA:250984, occasional)
- PLOD1 (procollagen-lysine,2-oxoglutarate 5-dioxygenase 1): Ehlers-Danlos syndrome, kyphoscoliotic type 1 (OMIM:225400, 1/1)
- MATN3 (matrilin 3): spondyloepimetaphyseal dysplasia, matrilin-3 type (OMIM:608728)
- PYCR1 (pyrroline-5-carboxylate reductase 1): Geroderma osteodysplastica (ORPHA:2078, occasional)

Genes in whose patients this phenotype was looked for and not seen (3):
- COL10A1 : Schmid metaphyseal chondrodysplasia (OMIM:156500, 0/7)
- ERI1 : Hoxha-Aliu syndrome (OMIM:620662, 0/3)
- TRPV4 : Femur Head Necrosis (OMIM:617383, 0/4)

Further genes annotated to more specific terms (8):
- INPPL1 (inositol polyphosphate phosphatase like 1)
- FUCA1 (alpha-L-fucosidase 1)
- DHX37 (DEAH-box helicase 37)
- LFNG (LFNG O-fucosylpeptide 3-beta-N-acetylglucosaminyltransferase)
- MAX (MYC associated transcriptional regulator X)
- PLCB3 (phospholipase C beta 3)
- PAM16 (presequence translocase associated motor 16)
- PHLDB1 (pleckstrin homology like domain family B member 1)
